# MP:0009346 decreased trabecular bone thickness

Organism: Mus musculus
Source: Enrichr library MGI Mammalian Phenotype 2017
Set type: genes associated with a phenotype

Genes (40):
- Akr1a1 (aldo-keto reductase family 1, member A1)
- Alpl (alkaline phosphatase, liver/bone/kidney)
- Atp6v1h (ATPase, H+ transporting, lysosomal V1 subunit H)
- Casp3 (caspase 3)
- Cebpb (CCAAT/enhancer binding protein beta)
- Chsy1 (chondroitin sulfate synthase 1)
- Cisd2 (CDGSH iron sulfur domain 2)
- Cldn18 (claudin 18)
- Clec2d (C-type lectin domain family 2, member d)
- Cnot3 (CCR4-NOT transcription complex, subunit 3)
- Col1a1 (collagen, type I, alpha 1)
- Creb3l1 (cAMP responsive element binding protein 3-like 1)
- Csf1 (colony stimulating factor 1 (macrophage))
- Cthrc1 (collagen triple helix repeat containing 1)
- Fam20c (FAM20C, golgi associated secretory pathway kinase)
- Hgs (HGF-regulated tyrosine kinase substrate)
- Ibsp (integrin binding sialoprotein)
- Id1 (inhibitor of DNA binding 1, HLH protein)
- Ighm (immunoglobulin heavy constant mu)
- Il10 (interleukin 10)
- Il6st (interleukin 6 signal transducer)
- Inpp5d (inositol polyphosphate-5-phosphatase D)
- Irs1 (insulin receptor substrate 1)
- Mgp (matrix Gla protein)
- Naca (nascent polypeptide-associated complex alpha polypeptide)
- Nfix (nuclear factor I/X)
- Nlrp3 (NLR family, pyrin domain containing 3)
- Notch2 (notch 2)
- P3h1 (prolyl 3-hydroxylase 1)
- Ppib (peptidylprolyl isomerase B)
- Prkaca (protein kinase, cAMP dependent, catalytic, alpha)
- Rassf2 (Ras association (RalGDS/AF-6) domain family member 2)
- Runx2 (runt related transcription factor 2)
- Runx3 (runt related transcription factor 3)
- Scube2 (signal peptide, CUB domain, EGF-like 2)
- Terc (telomerase RNA component)
- Thrb (thyroid hormone receptor beta)
- Tmem178 (transmembrane protein 178)
- Trpv5 (transient receptor potential cation channel, subfamily V, member 5)
- Wwox (WW domain-containing oxidoreductase)
